LATS1
Homo sapiens, miEAA, NPInter mature

microRNAs (37):
hsa-miR-504-5p, hsa-miR-1237-3p, hsa-miR-3145-3p, hsa-miR-4256, hsa-miR-10b-3p, hsa-miR-25-3p, hsa-miR-92a-2-5p, hsa-miR-10a-3p, hsa-miR-16-2-3p, hsa-miR-30e-3p, hsa-miR-577, hsa-miR-32-3p, hsa-miR-888-3p, hsa-miR-625-3p, hsa-miR-30a-3p, hsa-miR-586, hsa-miR-92b-3p, hsa-miR-1248, hsa-miR-374a-3p, hsa-miR-3116, hsa-miR-129-2-3p, hsa-miR-656-3p, hsa-miR-367-3p, hsa-miR-92a-1-5p, hsa-miR-4271,
hsa-miR-1257, hsa-miR-1305, hsa-miR-183-3p, hsa-miR-889-3p, hsa-miR-1265, hsa-miR-105-3p, hsa-miR-495-3p, hsa-miR-3135a, hsa-miR-30d-3p, hsa-miR-424-5p, hsa-miR-195-3p, hsa-miR-363-3p
